# microcytic anemia

Organism: Rattus norvegicus
Source: Alliance of Genome Resources disease annotations
Evidence codes: IEA electronic annotation

An anemia that is characterized by a low normal mean corpuscular volume (MCV) (less than 80 fL) and is defined by the presence of small, often hypochromic, red blood cells in a peripheral blood smear.

Associated genes (3):
- Dnm2 (dynamin 2): implicated via orthology, IEA based on Dnm2 (Mmu)
- Mx1 (MX dynamin like GTPase 1): implicated via orthology, IEA based on VPS1 (Sce)
- Tmprss6 (transmembrane serine protease 6): implicated via orthology, IEA based on TMPRSS6 (Hsa)

Further genes annotated to more specific terms (73):
- Abcb7 (ATP binding cassette subfamily B member 7)
- Alas2 (5'-aminolevulinate synthase 2)
- Alb (albumin)
- Apob (apolipoprotein B)
- Apoe (apolipoprotein E)
- App (amyloid beta precursor protein)
- Atp7a (ATPase copper transporting alpha)
- Atrx (ATRX, chromatin remodeler)
- Bcl11a (BCL11 transcription factor A)
- C1qa (complement C1q A chain)
- Calr (calreticulin)
- Cfb (complement factor B)
- Col1a1 (collagen type I alpha 1 chain)
- Crp (C-reactive protein)
- Cst3 (cystatin C)
- Ephb4 (EPH receptor B4)
- Fcgr2a (Fc gamma receptor 2A)
- Fcgr2al1 (Fc gamma receptor 2A like 1)
- Fn1 (fibronectin 1)
- Gata1 (GATA binding protein 1)
- Gh1 (growth hormone 1)
- Glrx5 (glutaredoxin 5)
- Gpx1 (glutathione peroxidase 1)
- Gsr (glutathione-disulfide reductase)
- Gstm1 (glutathione S-transferase mu 1)
- Gstm2 (glutathione S-transferase mu 2)
- Gstt1 (glutathione S-transferase theta 1)
- Hamp (hepcidin antimicrobial peptide)
- Hba-a1 (hemoglobin alpha, adult chain 1)
- Hba-a2 (hemoglobin alpha, adult chain 2)
- Hba-a3 (hemoglobin alpha, adult chain 3)
- Hbb-b1 (hemoglobin, beta adult major chain)
- Hbb-bt (hemoglobin, beta adult t chain)
- Hbbl1 (hemoglobin subunit beta like 1)
- Hbe2 (hemoglobin, epsilon 2)
- Hbg1 (hemoglobin subunit gamma 1)
- Hbs1l (HBS1-like translational GTPase)
- Hfe (homeostatic iron regulator)
- Hp (haptoglobin)
- Hscb (HscB mitochondrial iron-sulfur cluster co-chaperone)
- Hspa9 (heat shock protein family A (Hsp70) member 9)
- Igfbp3 (insulin-like growth factor binding protein 3)
- Il1a (interleukin 1 alpha)
- Il1b (interleukin 1 beta)
- Il6 (interleukin 6)
- Ins1 (insulin 1)
- Ins2 (insulin 2)
- Ireb2 (iron responsive element binding protein 2)
- Itga2 (integrin subunit alpha 2)
- Kat5 (lysine acetyltransferase 5)
- Klf1 (KLF transcription factor 1)
- Lars2 (leucyl-tRNA synthetase 2, mitochondrial)
- Lbr (lamin B receptor)
- LOC100911093 (CCA tRNA nucleotidyltransferase 1, mitochondrial-like)
- Mb (myoglobin)
- Mdfic (MyoD family inhibitor domain containing)
- Piezo1 (piezo-type mechanosensitive ion channel component 1)
- Pon1 (paraoxonase 1)
- Ppp1r15a (protein phosphatase 1, regulatory subunit 15A)
- Pus1 (pseudouridine synthase 1)
- RT1-B (RT1 class II, locus B)
- RT1-Bb (RT1 class II, locus Bb)
- Sftpa1 (surfactant protein A1)
- Slc11a2 (solute carrier family 11 member 2)
- Slc25a38 (solute carrier family 25, member 38)
- Slc40a1 (solute carrier family 40 member 1)
- Slc4a1 (solute carrier family 4 member 1 (Diego blood group))
- Tert (telomerase reverse transcriptase)
- Tf (transferrin)
- Tfrc (transferrin receptor)
- Tnf (tumor necrosis factor)
- Trnt1 (tRNA nucleotidyl transferase 1)
- Yars2 (tyrosyl-tRNA synthetase 2)

Identifier: DOID:11252
Synonyms: Anemia, Hypochromic Microcytic, with Defect in Iron Metabolism; IRIDA; Iron-Handling Disorder, Hereditary; Iron-Refractory Iron Deficiency Anemia; Pseudo-Iron-Deficiency Anemia; TMPRSS6-RELATED CONDITION
Parent terms: is a anemia
Child terms with annotated genes: hypochromic microcytic anemia (24); thalassemia (44); hemolytic disease of the fetus (6); sideroblastic anemia (12)
